Organism: Mus musculus
Source: Enrichr library KOMP2 Mouse Phenotypes 2022
Set type: genes associated with a phenotype
Resource: https://www.mousephenotype.org/

Genes (170):
Col4a5, Fibp, Skida1, Mettl5, Apex2, Acp2, Phf8, Il1a, Prmt7, Ovol1, Kctd9, Kcnb2, Cdk5rap2, Chrna5, Dcaf11, Ezh1, Atp8a1, Hdac3, Zc3h11a, Ercc5, Ube2i, Magix, Ptchd1, Mrps18c, Atp11c,
Ndufv1, Trappc2l, Tfr2, Pank3, Naaa, Ankrd9, Lsm14a, Commd9, Slc6a6, Mettl16, Slc25a29, Smc5, Tnks, Wbp2, Cog6, Ciao2a, Rnf24, Snx27, Csnk1g3, Mysm1, Ppia, Kcnn4, Slc29a3, Bscl2, Edc4,
Ndufs3, Prpf40a, Med10, Rft1, Trank1, Dhx40, Cuedc1, Tmod2, Rhbdl2, Hsd17b1, Shank2, Crabp2, Rreb1, Duoxa2, Fbxo7, Mmaa, Klhl18, Nsun5, Lyn, Etv6, Osm, Foxo1, Actr8, Mfsd2b, Usp1,
Emcn, Synpo2, Rhpn1, Gna11, Rln3, Dynlt4, Stard13, Hint1, Dpy19l3, Gigyf2, Hddc2, Tnip1, Aldh2, Vkorc1l1, Fhip1a, Slc38a10, Nae1, Peds1, Ube2j2, Dnajc10, Knstrn, Ccnt1, Cdk12, Zfand3, Irf8,
Sik3, Kmt2b, Kmt2d, Atp8b1, Msn, Mecom, Cibar1, Morc3, Fbxo11, Dhx38, Hspb6, Dph6, Phf5a, Rpa1, Cdyl2, Eml1, Gtpbp10, Pdik1l, Gse1, Ephx1, Gmds, Fbxl3, Prkab1, Anapc7, Pkd1, Syn3,
Smoc1, Npepps, Ctsa, Ddah1, Rnf168, Dusp16, Btk, Foxo3, Ptpn18, Spi1, Trip13, Golga5, Wdr59, Esyt3, Ric1, Atn1, Il2ra, Plekhm2, Pstpip2, Plcg2, Sox13, Ogdh, Rab2a, Gimap8, Eipr1,
Fabp7, Chd2, Fam53b, Myl12b, Arid3a, Gpr22, Elk4, Bnip2, Ube2a, Dlgap4, Gnl1, Pdgfc, Dbnl, Inhbb, Yipf5, Dmgdh, Gnao1, Lca5l, Pgam5

Gene set: Decreased Erythrocyte Cell Number (MP:0002875)
